GO term: mitochondrial promoter sequence-specific DNA binding
Species: Saccharomyces cerevisiae S288C
Database: Gene Ontology annotations
Description: Binding to a DNA region that controls the transcription of the mitochondrial DNA.
Identifier: GO:0001018
Parent terms: is a transcription cis-regulatory region binding
Aspect: molecular function
Evidence codes: IBA biological aspect of ancestor

Genes annotated directly (1):
- RPO41 (DNA-directed RNA polymerase): enables, IBA
